# p-F-HHSiD

Organism: Homo sapiens
Source: Probes & Drugs

Targets (5):
- CHRM1 (cholinergic receptor muscarinic 1): biochemical pActivity 7.65
- CHRM2 (cholinergic receptor muscarinic 2): biochemical pActivity 6.88
- CHRM3 (cholinergic receptor muscarinic 3): biochemical pActivity 7.81
- CHRM4 (cholinergic receptor muscarinic 4): biochemical pActivity 7.5
- CHRM5 (cholinergic receptor muscarinic 5): biochemical pActivity 7.03
